Organism: Drosophila melanogaster
Source: Alliance of Genome Resources disease annotations
Evidence codes: IEA electronic annotation

Associated genes (1):
- Tmem43 (Transmembrane protein 43): implicated via orthology, IEA based on TMEM43 (Hsa)

Disease: autosomal dominant Emery-Dreifuss muscular dystrophy 7
An Emery-Dreifuss muscular dystrophy that has material basis in an autosomal dominant mutation of the TMEM43 gene on chromosome 3p25.1.
Identifier: DOID:0070252
Synonyms: EDMD7; Emery-Dreifuss muscular dystrophy 7, AD
Parent terms: is a autosomal dominant disease; is a Emery-Dreifuss muscular dystrophy
